Cryptococcosis
Homo sapiens, Harmonizome dataset DISEASES Text-mining Gene-Disease Association Evidence Scores 2025

An opportunistic mycosis that results_in fungal infection and has_material_basis_in Cryptococcus neoformans or Cryptococcus gattii. (Human Disease Ontology, DOID_12053)

Set type: disease
Association: gene-disease associations from automated text-mining of biomedical literature
Measurement: association by text-mining

Genes (341):
CD4 PLB1 IFNG ZNF2 CLEC7A CLEC6A CD8A CARD9 IL4 CSF2 GPD1 TNF UXS1 IL17A CYP51A1 CIRSR CLEC4D IL10 IL13 ZHX2 IL6 CUBN IL5 TLR2 IL2
DMXL1 IL1B PIGW CRP CGA ITGAM CLEC4E ALB TLR9 CCL2 CCL3 CXCL10 STAT1 ITGAX EXOC3 PPP3CA CCR2 TLR4 CSF3 CHIA FCGR3B CHIT1 IL1A MBL2 IL22
FCGR3A BTK MYD88 ITGB2 ARG1 IL18 GPR4 CXCL8 SYK CD209 PTPRC CCR5 CD86 SOD1 IL12RB1 MRC1 CCL4 CALM3 CD80 CALML6 CALML4 CXCL1 CALML3 SGF29 CALML5
CD40 ITGAE CCL5 AICDA IL33 FCGR2B SLC39A1 PPP3R1 CXCR3 MOGS FCGR2A GPT CD40LG SELL C3 MSMO1 CD19 IFNA1 C5AR1 UPRT PRF1 HSP90AB1 GNLY IFNB1 UGDH
IL1R1 LTF PAICS IL17RA SCARF1 CYP3A4 IL17F HSP90AA1 IL7 CD101 CXCL9 STAT3 PNKD FKBP1A UGCG NELFCD IRF4 EMB GPHA2 MPO POLR2B ZNF569 STAT5B SFTPD MARCO
TLR3 TM2D2 NOS2 STAT5A GLRX3 RABAC1 CCL7 TGFB1 FCER1G DYRK3 LGALS3 SMPD2 DHODH CCR7 RAG1 FOXP3 XCR1 CD52 VPS45 PTX3 BCL10 CD44 VCX CD28 NFYC
IFNGR1 TLR1 GATA2 HSPA4 GAPDH CDR2 IL4R CCL11 ITIH4 TBX21 CX3CR1 HTN3 CD27 ADA FCGR1A CXCL13 IPPK SLC30A1 CAP2 TPSAB1 CD68 NLRP3 STAT6 CYP2C19 TLR7
AIRE IK TSG101 CD69 IL15 IL23A CSF1 CYP2C9 LYSMD3 DNAH8 PXDNL PXDN FIBCD1 ERVW-1 MALT1 ZNF3 PPIG CD207 CLEC1A CDA CXCL2 GATA3 VPS39 IL9 NFKB1
CD38 SAV1 SIDT1 ALG3 PRKACG JAK1 PRKACA SQLE TLR6 ISYNA1 LGALS7B LGALS7 GABARAPL2 PRKACB IFNAR1 CCL20 FASLG HSPD1 CHMP6 ERV3-1 ERVFRD-1 NCAM1 BATF3 SPI1 ICAM1
POMC LAMP1 CD276 PRTN3 POLR2D CD200R1 IFNA2 CASP1 CD163 FASTKD4 RETNLB STK24 SPO11 S1PR3 ACE PXYLP1 MPPE1 GPR174 ZNF140 KLHL41 P2RY10 ACSS2 IGF2R CCDC117 CAMP
S1PR1 VSIG4 ARG2 CEACAM5 CD5 NEFL PPIA CCR1 GABARAPL1 CDC42 CORO7-PAM16 DOCK8 NOD2 CAP1 CTLA4 ICAM3 RGS21 ATP12A ATP4A IFNA4 INS AOC3 ACD ACE2 IFNGR2
EFS NCR3 DCLK3 SLC30A10 GPT2 ITK ADCY10 IL17RB JAK2 IRF1 URAD RNMT SCARB2 SPN VPS25 PPP3CC ACSS1 HGS TBL1X XPO1 IL3 CD36 TADA1 IL17RC RGS8
TP53RK OCSTAMP PAK1IP1 IFIH1 PIK3CD KCNJ4 NFYB IFNA10 CD274 RGS11 PIK3CG KAT2A ZNF341 NCR1 SCARB1 DPAGT1 TYMS RGS13 CCL24 CXCR4 RGS20 PLG PIK3CB H1-8 TSLP
RGS12 CTSB ANXA2 JAK3 MT1E IL7R KCNH6 TXN CD83 CCL17 IFNA17 ALG12 IFNA16 IFNA21 IFNA14 IFNA7
